Organism: Homo sapiens
Source: Probes & Drugs

Targets (15):
- GRIN1 (glutamate ionotropic receptor NMDA type subunit 1): biochemical pActivity 6.46
- GRIN2A (glutamate ionotropic receptor NMDA type subunit 2A): biochemical pActivity 6.46
- GRIN2B (glutamate ionotropic receptor NMDA type subunit 2B): biochemical pActivity 6.46
- GRIN2C (glutamate ionotropic receptor NMDA type subunit 2C): biochemical pActivity 6.46
- GRIN2D (glutamate ionotropic receptor NMDA type subunit 2D): biochemical pActivity 6.46
- GRIN3A (glutamate ionotropic receptor NMDA type subunit 3A): biochemical pActivity 6.46
- GRIN3B (glutamate ionotropic receptor NMDA type subunit 3B): biochemical pActivity 6.46
- OPRD1 (opioid receptor delta 1): biochemical pActivity 5.7
- OPRK1 (opioid receptor kappa 1): biochemical pActivity 5.7
- OPRM1 (opioid receptor mu 1): biochemical pActivity 6.92
- SCN1A (sodium voltage-gated channel alpha subunit 1): biochemical pActivity 5.89
- SCN2A (sodium voltage-gated channel alpha subunit 2): biochemical pActivity 5.89
- SCN3A (sodium voltage-gated channel alpha subunit 3): biochemical pActivity 5.89
- SIGMAR1 (sigma receptor chaperone 1): biochemical pActivity 6.28
- SLC6A4 (solute carrier family 6 member 4): biochemical pActivity 7.54

Compound: dextromethorphan
